Gene set: subcutaneous tissue
Species: Homo sapiens
Database: Harmonizome dataset TISSUES Text-mining Tissue Protein Expression Evidence Scores
Description: The layer of loose connective tissue directly under the skin. (BRENDA Tissue and Enzyme Source Ontology, BTO_0004525)
Set type: tissue
Association: protein-tissue associations from automated text-mining of biomedical literature
Measurement: association by text-mining

Genes (189):
INS, SERPING1, TTC24, CD34, GALNT3, ALB, ENO2, CD68, TTC1, DCAF12, TIA1, NCAM1, HBA1, SUPV3L1, HBA2, TGFB1, LAX1, F8, TCF20, FGF2, FABP1, CD99, ALPG, ALPL, ALPP,
CLEC2A, ASAH1, LEP, CD4, SLC30A2, COL5A3, SMUG1, CD5, FN1, VEGFA, EWSR1, TNF, LPL, NF1, PARP15, COL1A1, SGO2, BMP2, PTH, ALK, KNG1, GJB6, MFF, GNAS, DAND5,
SAMD9, CD79A, F2, ELOA, ATF7, SMAD9, IL2, TBXT, EXOC5, MBNL1, ADHFE1, MAP3K12, ACE, CD163, DNAJB9, B3GAT1, NF2, GTSE1, CCNF, KRT20, CRP, LPXN, LONP1, TP53, CERS2,
UCP1, CNR2, ARHGEF1, CALCA, ACP3, LAPTM4B, EDA, SCYL1, FGF23, BRD3, SYP, CCL24, PDGFB, PROX1, PARP14, ZBTB17, KAT8, PDGFC, PRF1, MLLT1, TRIM37, MLANA, PHF6, SPP1, MLX,
FOXO4, PPARG, ERC1, CIMIP1, SLC6A20, SUGP1, PCNA, COL1A2, GNAZ, COL5A2, CREB3L1, LYZ, NOTCH1, CNST, COL6A2, G6PD, RDH11, CRIP1, HES7, IL1B, GCG, POMC, KRT7, MET, SMAD5,
HAND2, HDX, GZMB, DBP, EYA2, UBA52, CD6, IL32, GFAP, RETN, TBPL1, RUNX2, OGN, SERPINA6, UPK1A, MAP4K4, PRSS50, ANTXR2, IL13, CD74, CPLX1, MB, MMP2, TGFB2, ACTB,
PLCL1, MMP1, NDUFB8, POLB, PLA2R1, ASIC3, ACTG1, AGTR1, LORICRIN, PITX2, AACS, SP9, CALD1, CCND1, IDH2, TAC1, NUTM1, SOX18, SST, GOT2, RBP1, NBPF1, COL5A1, LTBP3, GJA1,
KDM6B, CTAG2, POLK, KRT19, MAEA, LDB1, TNC, AGO2, IVL, CARD9, MID2, MITF, TRIM24, CTSB
